Organism: Gallus gallus
Source: Gene Ontology annotations
Aspect: biological process
Evidence codes: IBA biological aspect of ancestor; IEA electronic annotation; ISS sequence or structural similarity

Genes annotated directly (4):
- GIGYF2 (GRB10 interacting GYF protein 2): involved in, IBA; IEA
- C8orf88 (chromosome 8 open reading frame 88): involved in, IBA
- EIF4EBP2 (eukaryotic translation initiation factor 4E binding protein 2): involved in, IEA; IBA
- PAIP2B (poly(A) binding protein interacting protein 2B): involved in, IEA; ISS

Genes annotated directly: involved in, IEA (5):
- AGO2 (argonaute 2, RISC catalytic component)
- EIF4E2 (eukaryotic translation initiation factor 4E family member 2)
- EIF4EBP1 (eukaryotic translation initiation factor 4E binding protein 1)
- LARP1 (La ribonucleoprotein domain family member 1)
- TPR (translocated promoter region, nuclear basket protein)

Further genes annotated to more specific terms (2):
EIF2AK4 EIF2S1

GO term: negative regulation of translational initiation
Any process that stops, prevents, or reduces the frequency, rate or extent of translational initiation.
Identifier: GO:0045947
Synonyms: down regulation of translational initiation; down-regulation of translational initiation; downregulation of translational initiation
Parent terms: is a regulation of translational initiation; is a negative regulation of translation
Regulates: negatively regulates translational initiation
Child terms with annotated genes: negative regulation of translational initiation in response to stress (2)
